# DNA ligase activity

Organism: Xenopus tropicalis
Source: Gene Ontology annotations
Aspect: molecular function
Evidence codes: IEA electronic annotation

Catalysis of the formation of a phosphodiester bond between the 3'-hydroxyl group at the end of one DNA chain and the 5'-phosphate group at the end of another. This reaction requires an energy source such as ATP or NAD+.

Genes annotated directly (3):
- lig1 (ligase I, DNA, ATP-dependent): enables, IEA
- lig3 (ligase III, DNA, ATP-dependent): enables, IEA
- lig4 (ligase IV, DNA, ATP-dependent): enables, IEA

Identifier: GO:0003909
Parent terms: is a ligase activity, forming phosphoric ester bonds; is a catalytic activity, acting on DNA
Child terms with annotated genes: DNA ligase (ATP) activity (3)
